GO term: 'de novo' CTP biosynthetic process
Species: Aspergillus nidulans FGSC A4
Database: Gene Ontology annotations
Description: The chemical reactions and pathways resulting in the formation of cytidine 5'-triphosphate (CTP) from simpler components.
Identifier: GO:0044210
Synonyms: 'de novo' cytidine 5'-triphosphate biosynthetic process
Parent terms: is a CTP biosynthetic process
Aspect: biological process
Evidence codes: IEA electronic annotation

Genes annotated directly (1):
- ANIA_00490 (putative CTP synthase): involved in, IEA
